Organism: Schizosaccharomyces pombe
Source: PomBase single-locus phenotype annotations (part 1 of 2)

Genes whose perturbation gives this phenotype (499):
- abz2: abz2delta (deletion, cell growth assay) PMID:37787768
- ace2: ace2delta (deletion, cell growth assay) PMID:37787768
- ada2: ada2delta (deletion, cell growth assay) PMID:37787768
- ade10: ade10delta (deletion, cell growth assay) PMID:37787768
- ade2: ade2delta (deletion, cell growth assay) PMID:37787768
- ade3: ade3delta (deletion, cell growth assay) PMID:37787768
- ade4: ade4delta (deletion, cell growth assay) PMID:37787768
- ade5: ade5delta (deletion, cell growth assay) PMID:37787768
- ade7: ade7delta (deletion, cell growth assay) PMID:37787768
- ade8: ade8delta (deletion, cell growth assay) PMID:37787768
- adh1: adh1delta (deletion, cell growth assay) PMID:34984977; adh1delta (deletion, cell growth assay) PMID:37787768
- adh4: adh4delta (deletion, cell growth assay) PMID:34984977
- agn1 (cell wall glucan endo-1,3-alpha-glucosidase Agn1): agn1delta (deletion, cell growth assay) PMID:37787768
- aim22: aim22delta (deletion, cell growth assay) PMID:37787768
- air1: air1delta (deletion, cell growth assay) PMID:37787768
- alg14: alg14delta (deletion, cell growth assay) PMID:37787768
- alg5 (dolichyl-phosphate beta-glucosyltransferase Alg5): alg5delta (deletion, cell growth assay) PMID:37787768
- alg8: alg8delta (deletion, cell growth assay) PMID:37787768
- alm1: alm1delta (deletion, cell growth assay) PMID:37787768
- alp31: alp31delta (deletion, cell growth assay) PMID:37787768
- ani1: ani1delta (deletion, cell growth assay) PMID:37787768
- apl2: apl2delta (deletion, cell growth assay) PMID:37787768
- apl4: apl4delta (deletion, cell growth assay) PMID:37787768
- arb2 (argonaute binding protein 2): arb2delta (deletion, cell growth assay) PMID:37787768
- arg12: arg12delta (deletion, cell growth assay) PMID:37787768
- arp5: arp5delta (deletion, cell growth assay) PMID:37787768
- arp8: arp8delta (deletion, cell growth assay) PMID:37787768
- arv1: arv1delta (deletion, cell growth assay) PMID:37787768
- asc1: asc1delta (deletion, cell growth assay) PMID:37787768
- asp1: asp1delta (deletion, cell growth assay) PMID:37787768
- atd1: atd1delta (deletion, cell growth assay) PMID:37787768
- atg24: atg24delta (deletion, cell growth assay) PMID:37787768
- atp1: atp1delta (deletion, cell growth assay) PMID:37787768
- atp10: atp10delta (deletion, cell growth assay) PMID:37787768
- atp16: atp16delta (deletion, cell growth assay) PMID:37787768
- atp17: atp17delta (deletion, cell growth assay) PMID:37787768
- atp25: atp25delta (deletion, cell growth assay) PMID:37787768
- bcs1 (iron-sulfur protein assembly ATPase): bcs1delta (deletion, cell growth assay) PMID:37787768
- bem46: bem46delta (deletion, cell growth assay) PMID:34984977
- bot1: bot1delta (deletion, cell growth assay) PMID:34984977; bot1delta (deletion, cell growth assay) PMID:37787768
- brc1 (BRCT domain protein Brc1): brc1delta (deletion, cell growth assay) PMID:37787768
- bst1: bst1delta (deletion, cell growth assay) PMID:37787768
- btf3: btf3delta (deletion, cell growth assay) PMID:37787768
- caa1: caa1delta (deletion, cell growth assay) PMID:37787768
- caf1: caf1delta (deletion, cell growth assay) PMID:39761853
- cay1: cay1delta (deletion, cell growth assay) PMID:37787768
- ccc2 (Cu(2+) transporting ATPase Ccc2): ccc2delta (deletion, cell growth assay) PMID:37787768
- ccp1: ccp1delta (deletion, cell growth assay) PMID:37787768
- ccr4: ccr4delta (deletion, cell growth assay) PMID:39761853
- cdr1: cdr1delta (deletion, cell growth assay) PMID:37787768
- cdt2: cdt2delta (deletion, cell growth assay) PMID:37787768
- cgi121: cgi121delta (deletion, cell growth assay) PMID:37787768
- cho1: cho1delta (deletion, cell growth assay) PMID:37787768
- cid14 (TRAMP complex poly(A) polymerase subunit Cid14): cid14delta (deletion, cell growth assay) PMID:37787768
- cis4: cis4delta (deletion, cell growth assay) PMID:37787768
- ckb1: ckb1delta (deletion, cell growth assay) PMID:37787768
- ckk2: ckk2delta (deletion, cell growth assay) PMID:37787768
- clg1: clg1delta (deletion, cell growth assay) PMID:34984977; clg1delta (deletion, cell growth assay) PMID:37787768
- clp1: clp1delta (deletion, cell growth assay) PMID:37787768
- coa2: coa2delta (deletion, cell growth assay) PMID:37787768
- coa3: coa3delta (deletion, cell growth assay) PMID:37787768
- coq10: coq10delta (deletion, cell growth assay) PMID:37787768
- coq4: coq4delta (deletion, cell growth assay) PMID:37787768
- coq5: coq5delta (deletion, cell growth assay) PMID:37787768
- coq6 (monooxygenase Coq6): coq6delta (deletion, cell growth assay) PMID:37787768
- coq8: coq8delta (deletion, cell growth assay) PMID:37787768
- cox17: cox17delta (deletion, cell growth assay) PMID:37787768
- cox19 (Cu chaperone): cox19delta (deletion, cell growth assay) PMID:37787768
- cox4: cox4delta (deletion, cell growth assay) PMID:37787768
- cps3: cps3delta (deletion, cell growth assay) PMID:34984977
- csm1: csm1delta (deletion, cell growth assay) PMID:37787768
- csn5: csn5delta (deletion, cell growth assay) PMID:37787768
- css1: css1delta (deletion, cell growth assay) PMID:37787768
- ctp1: ctp1delta (deletion, cell growth assay) PMID:37787768
- ctr4: ctr4delta (deletion, cell growth assay) PMID:37787768
- ctr6: ctr6delta (deletion, cell growth assay) PMID:37787768
- cue2: cue2delta (deletion, cell growth assay) PMID:37787768
- cul4: cul4delta (deletion, cell growth assay) PMID:37787768
- cwf12: cwf12delta (deletion, cell growth assay) PMID:37787768
- cwf29: cwf29delta (deletion, cell growth assay) PMID:37787768
- cyc1: cyc1delta (deletion, cell growth assay) PMID:37787768
- cyk3: cyk3delta (deletion, cell growth assay) PMID:37787768
- cyp9: cyp9delta (deletion, cell growth assay) PMID:37787768
- cys11: cys11delta (deletion, cell growth assay) PMID:37787768
- cys2: cys2delta (deletion, cell growth assay) PMID:37787768
- dad1: dad1delta (deletion, cell growth assay) PMID:37787768
- dad2: dad2delta (deletion, cell growth assay) PMID:34984977
- dal81 (transcription factor): dal81delta (deletion, cell growth assay) PMID:37787768
- dbl6: dbl6delta (deletion, cell growth assay) PMID:37787768
- dbp7 (ATP-dependent RNA helicase Dbp7): dbp7delta (deletion, cell growth assay) PMID:37787768
- dcn1: dcn1delta (deletion, cell growth assay) PMID:37787768
- ddb1: ddb1delta (deletion, cell growth assay) PMID:37787768
- deg1: deg1delta (deletion, cell growth assay) PMID:37787768
- dhm1: dhm1delta (deletion, cell growth assay) PMID:37787768
- dhm2 (protein dhm2): dhm2delta (deletion, cell growth assay) PMID:37787768
- dia4: dia4delta (deletion, cell growth assay) PMID:37787768
- did4: did4delta (deletion, cell growth assay) PMID:37787768
- dml1: dml1delta (deletion, cell growth assay) PMID:37787768
- dnt1: dnt1delta (deletion, cell growth assay) PMID:37787768
- dph3: dph3delta (deletion, cell growth assay) PMID:37787768
- dre4: dre4delta (deletion, cell growth assay) PMID:37787768
- dsc1: dsc1delta (deletion, cell growth assay) PMID:37787768
- dsc2: dsc2delta (deletion, cell growth assay) PMID:37787768
- dsc3: dsc3delta (deletion, cell growth assay) PMID:37787768
- dss1: dss1delta (deletion, cell growth assay) PMID:37787768
- duf89: duf89delta (deletion, cell growth assay) PMID:37787768
- ecm33: ecm33delta (deletion, cell growth assay) PMID:37787768
- efc25: efc25delta (deletion, cell growth assay) PMID:37787768
- efr3: efr3delta (deletion, cell growth assay) PMID:37787768
- elf1: elf1delta (deletion, cell growth assay) PMID:37787768
- elp2: elp2delta (deletion, cell growth assay) PMID:37787768
- elp3: elp3delta (deletion, cell growth assay) PMID:37787768
- elp4: elp4delta (deletion, cell growth assay) PMID:37787768
- elp5: elp5delta (deletion, cell growth assay) PMID:37787768
- emc1: emc1delta (deletion, cell growth assay) PMID:37787768
- emc7: emc7delta (deletion, cell growth assay) PMID:37787768
- emr1: emr1delta (deletion, cell growth assay) PMID:37787768
- ent3: ent3delta (deletion, cell growth assay) PMID:37787768
- erd2: erd2delta (deletion, cell growth assay) PMID:37787768
- erf2: erf2delta (deletion, cell growth assay) PMID:37787768
- erg28: erg28delta (deletion, cell growth assay) PMID:37787768
- erm1: erm1delta (deletion, cell growth assay) PMID:34984977; erm1delta (deletion, cell growth assay) PMID:37787768
- erp2: erp2delta (deletion, cell growth assay) PMID:37787768
- erp5: erp5delta (deletion, cell growth assay) PMID:37787768
- etr1: etr1delta (deletion, cell growth assay) PMID:37787768
- exg1 (cell wall glucan 1,6-beta-glucosidase Exg1): exg1delta (deletion, cell growth assay) PMID:37787768
- fap2: fap2delta (deletion, cell growth assay) PMID:37787768
- fft3: fft3delta (deletion, cell growth assay) PMID:37787768
- fim1: fim1delta (deletion, cell growth assay) PMID:37787768
- fit1: fit1delta (deletion, cell growth assay) PMID:37787768
- fkh2: fkh2delta (deletion, cell growth assay) PMID:37787768
- flx1: flx1delta (deletion, cell growth assay) PMID:37787768
- frp1: frp1delta (deletion, cell growth assay) PMID:37787768
- fsf1: fsf1delta (deletion, cell growth assay) PMID:37787768
- ftm4: ftm4delta (deletion, cell growth assay) PMID:37787768
- ftp105: hid1delta (deletion, cell growth assay) PMID:34984977
- gar2: gar2delta (deletion, cell growth assay) PMID:37787768
- gcs1: gcs1delta (deletion, cell growth assay) PMID:37787768
- gem1: gem1delta (deletion, cell growth assay) PMID:37787768
- ght6: ght6delta (deletion, cell growth assay) PMID:37787768
- ght8: ght8delta (deletion, cell growth assay) PMID:37787768
- git1: git1delta (deletion, cell growth assay) PMID:37787768
- git3: git3delta (deletion, cell growth assay) PMID:34984977
- gmh5: gmh5delta (deletion, cell growth assay) PMID:37787768
- gpc1: gpc1delta (deletion, cell growth assay) PMID:37787768
- gpd2: gpd2delta (deletion, cell growth assay) PMID:34984977; gpd2delta (deletion, cell growth assay) PMID:37787768
- gpp74: gpp74delta (deletion, cell growth assay) PMID:37787768
- gpx1: gpx1delta (deletion, cell growth assay) PMID:37787768
- grn1: grn1delta (deletion, cell growth assay) PMID:37787768
- gyp1: gyp1delta (deletion, cell growth assay) PMID:37787768
- gyp10: gyp10delta (deletion, cell growth assay) PMID:37787768
- hal4: hal4delta (deletion, cell growth assay) PMID:37787768
- hem14: hem14delta (deletion, cell growth assay) PMID:37787768
- hhf2: hhf2delta (deletion, cell growth assay) PMID:37787768
- hhp1: hhp1delta (deletion, cell growth assay) PMID:37787768
- hip3: hip3delta (deletion, cell growth assay) PMID:37787768
- his1: his1delta (deletion, cell growth assay) PMID:37787768
- his2 (histidinol dehydrogenase His2): his2delta (deletion, cell growth assay) PMID:37787768
- his3: his3delta (deletion, cell growth assay) PMID:37787768
- his5: his5delta (deletion, cell growth assay) PMID:37787768
- his6 (1-(5-phosphoribosyl)-5-): his6delta (deletion, cell growth assay) PMID:37787768
- hit1: hit1delta (deletion, cell growth assay) PMID:37787768
- hmt2: hmt2delta (deletion, cell growth assay) PMID:37787768
- hob3 (BAR adaptor protein Hob3): hob3delta (deletion, cell growth assay) PMID:37787768
- hom6: hom6delta (deletion, cell growth assay) PMID:37787768
- hus5 (small ubiquitin-like modifier-conjugating enzyme Hus5): hus5delta (deletion, cell growth assay) PMID:37787768
- hxk1: hxk1delta (deletion, cell growth assay) PMID:34984977
- idh1: idh1delta (deletion, cell growth assay) PMID:37787768
- ies2: ies2delta (deletion, cell growth assay) PMID:37787768
- ilv1: ilv1delta (deletion, cell growth assay) PMID:37787768
- ilv3: ilv3delta (deletion, cell growth assay) PMID:37787768
- imt3: imt3delta (deletion, cell growth assay) PMID:37787768
- irc6: irc6delta (deletion, cell growth assay) PMID:37787768
- isu1: isu1delta (deletion, cell growth assay) PMID:37787768
- kgd2: kgd2delta (deletion, cell growth assay) PMID:37787768
- kin1: kin1delta (deletion, cell growth assay) PMID:37787768
- kri1: kri1delta (deletion, cell growth assay) PMID:37787768
- kti12: kti12delta (deletion, cell growth assay) PMID:37787768
- lat1: lat1delta (deletion, cell growth assay) PMID:37787768
- lcf1: lcf1delta (deletion, cell growth assay) PMID:34984977
- leu2: leu2delta (deletion, cell growth assay) PMID:37787768
- leu3: leu3delta (deletion, cell growth assay) PMID:37787768
- leu5: leu5delta (deletion, cell growth assay) PMID:37787768
- lip2: lip2delta (deletion, cell growth assay) PMID:37787768
- liz1: liz1delta (deletion, cell growth assay) PMID:37787768
- loz1: loz1delta (deletion, cell growth assay) PMID:37787768
- lsc1: lsc1delta (deletion, cell growth assay) PMID:37787768
- lsm1: lsm1delta (deletion, cell growth assay) PMID:37787768
- lys1: lys1delta (deletion, cell growth assay) PMID:37787768
- lys12: lys12delta (deletion, cell growth assay) PMID:37787768
- lys2: lys2delta (deletion, cell growth assay) PMID:37787768
- lys4: lys4delta (deletion, cell growth assay) PMID:37787768
- maa1: maa1delta (deletion, cell growth assay) PMID:37787768
- mag1: mag1delta (deletion, cell growth assay) PMID:37787768
- mak3: mak3delta (deletion, cell growth assay) PMID:37787768
- mbx1: mbx1delta (deletion, cell growth assay) PMID:37787768
- mce1: mce1delta (deletion, cell growth assay) PMID:37787768
- mde1 (5'-methylthioribulose-1-phosphate dehydratase): mde1delta (deletion, cell growth assay) PMID:37787768
- mde4: mde4delta (deletion, cell growth assay) PMID:37787768
- med1: med1delta (deletion, cell growth assay) PMID:37787768
- med13: med13delta (deletion, cell growth assay) PMID:37787768
- med18: med18delta (deletion, cell growth assay) PMID:37787768
- med6: med6delta (deletion, cell growth assay) PMID:37787768
- met1: met1delta (deletion, cell growth assay) PMID:37787768
- met10: met10delta (deletion, cell growth assay) PMID:37787768
- met11: met11delta (deletion, cell growth assay) PMID:37787768
- met16: met16delta (deletion, cell growth assay) PMID:37787768
- met3 (cystathionine gamma-synthase): met3delta (deletion, cell growth assay) PMID:37787768
- met6: met6delta (deletion, cell growth assay) PMID:37787768
- met8: met8delta (deletion, cell growth assay) PMID:37787768
- meu10: meu10delta (deletion, cell growth assay) PMID:37787768
- meu22: meu22delta (deletion, cell growth assay) PMID:37787768
- meu29: meu29delta (deletion, cell growth assay) PMID:37787768
- mgl1: mgl1delta (deletion, cell growth assay) PMID:37787768
- mgr2: mgr2delta (deletion, cell growth assay) PMID:37787768
- mhf1 (protein mhf1): mhf1delta (deletion, cell growth assay) PMID:37787768
- mid1: mid1delta (deletion, cell growth assay) PMID:37787768
- mid2: mid2delta (deletion, cell growth assay) PMID:37787768
- mik1: mik1delta (deletion, cell growth assay) PMID:37787768
- mim1: mim1delta (deletion, cell growth assay) PMID:37787768
- mkh1: mkh1delta (deletion, cell growth assay) PMID:37787768
- mmp2: mmp2delta (deletion, cell growth assay) PMID:37787768
- mpc2: mpc2delta (deletion, cell growth assay) PMID:37787768
- mpg2: mpg2delta (deletion, cell growth assay) PMID:37787768
- mpr1: mpr1delta (deletion, cell growth assay) PMID:37787768
- mre11: mre11delta (deletion, cell growth assay) PMID:37787768
- mrf1: mrf1delta (deletion, cell growth assay) PMID:37787768
- mrpl1: mrpl1delta (deletion, cell growth assay) PMID:37787768
- mrpl50: mrpl50delta (deletion, cell growth assay) PMID:37787768
- msn5: msn5delta (deletion, cell growth assay) PMID:37787768
- mss116: mss116delta (deletion, cell growth assay) PMID:37787768
- mta1: mta1delta (deletion, cell growth assay) PMID:37787768
- mtd1: mtd1delta (deletion, cell growth assay) PMID:37787768
- mtf2 (translation protein): mtf2delta (deletion, cell growth assay) PMID:37787768
- mti2: mti2delta (deletion, cell growth assay) PMID:37787768
- mtq2 (eRF1 methyltransferase Mtq2): mtq2delta (deletion, cell growth assay) PMID:37787768
- mtx1: mtx1delta (deletion, cell growth assay) PMID:37787768
- mub1: mub1delta (deletion, cell growth assay) PMID:37787768
- mug163: mug163delta (deletion, cell growth assay) PMID:34984977
- mug20: mug20delta (deletion, cell growth assay) PMID:37787768
- myo1: myo1delta (deletion, cell growth assay) PMID:37787768
- myp2 (Myo3-like myosin II heavy chain myp2): myp2delta (deletion, cell growth assay) PMID:37787768
- nat2: nat2delta (deletion, cell growth assay) PMID:37787768
- nce103: nce103delta (deletion, cell growth assay) PMID:37787768
- new20: new20delta (deletion, cell growth assay) PMID:37787768
- new25: new25delta (deletion, cell growth assay) PMID:37787768
- nif1: nif1delta (deletion, cell growth assay) PMID:37787768
- nmd5: nmd5delta (deletion, cell growth assay) PMID:37787768
- nod1: nod1delta (deletion, cell growth assay) PMID:37787768
- npp106: npp106delta (deletion, cell growth assay) PMID:37787768
- nrm1: nrm1delta (deletion, cell growth assay) PMID:37787768
- nus1 (ditrans,polycis-decaprenylcistransferase): nus1delta (deletion, cell growth assay) PMID:37787768
- nvj2: nvj2delta (deletion, cell growth assay) PMID:37787768
- nxt3: nxt3delta (deletion, cell growth assay) PMID:37787768
- oca8: oca8delta (deletion, cell growth assay) PMID:37787768
- oct1: oct1delta (deletion, cell growth assay) PMID:37787768

Phenotype: sensitive to ethylenediaminetetraacetic acid
A phenotype observed in the vegetative growth phase of the life cycle in which cells show increased sensitivity to ethylenediaminetetraacetic acid (EDTA). Cells stop growing (and may die) at a concentration of ethylenediaminetetraacetic acid (EDTA) that allows wild type cells to grow.
Identifier: FYPO:0007928
Synonyms: sensitive to EDTA
Parent terms: is a increased sensitivity to chemical during vegetative growth
